# Abnormal Inner Ear Morphology MP:0000026

Organism: Mus musculus
Source: Enrichr library MGI Mammalian Phenotype Level 4 2024
Set type: genes associated with a phenotype
Resource: http://www.informatics.jax.org/

Genes (49):
- Anp32b (acidic nuclear phosphoprotein 32 family member B)
- Ap3d1 (adaptor-related protein complex 3, delta 1 subunit)
- Atp2b2 (ATPase, Ca++ transporting, plasma membrane 2)
- Atp6v0a4 (ATPase, H+ transporting, lysosomal V0 subunit A4)
- Cachd1 (cache domain containing 1)
- Cdh23 (cadherin related 23 (otocadherin))
- CMAHP
- Ednrb (endothelin receptor type B)
- Espn (espin)
- Eya1 (EYA transcriptional coactivator and phosphatase 1)
- Fgf10 (fibroblast growth factor 10)
- Fgf3 (fibroblast growth factor 3)
- Fgfr1 (fibroblast growth factor receptor 1)
- Foxi1 (forkhead box I1)
- Gata3 (GATA binding protein 3)
- Gbx2 (gastrulation brain homeobox 2)
- Hmgxb3 (HMG box domain containing 3)
- Hmx2 (H6 homeobox 2)
- Hmx3 (H6 homeobox 3)
- Hoxa1 (homeobox A1)
- Hspg2 (perlecan (heparan sulfate proteoglycan 2))
- Idua (iduronidase, alpha-L)
- Ift88 (intraflagellar transport 88)
- Ildr1 (immunoglobulin-like domain containing receptor 1)
- Kcne1 (potassium voltage-gated channel, Isk-related subfamily, member 1)
- Kcnq1 (potassium voltage-gated channel, subfamily Q, member 1)
- Tbx1 (T-box 1)
- Lmx1a (LIM homeobox transcription factor 1 alpha)
- Mafb (MAF bZIP transcription factor B)
- Mitf (melanogenesis associated transcription factor)
- MORC2
- Naglu (alpha-N-acetylglucosaminidase (Sanfilippo disease IIIB))
- Otx1 (orthodenticle homeobox 1)
- Pax2 (paired box 2)
- Rala (Ras like proto-oncogene A)
- Rpgrip1l (Rpgrip1-like)
- Scube3 (signal peptide, CUB domain, EGF-like 3)
- Sfswap (splicing factor SWAP)
- Six1 (sine oculis-related homeobox 1)
- Slc12a2 (solute carrier family 12, member 2)
- Slc12a7 (solute carrier family 12, member 7)
- Slc25a13 (solute carrier family 25 (mitochondrial carrier, adenine nucleotide translocator), member 13)
- Slc26a4 (solute carrier family 26, member 4)
- Sox2 (SRY (sex determining region Y)-box 2)
- Srrm4 (serine/arginine repetitive matrix 4)
- Tnfrsf11b (tumor necrosis factor receptor superfamily, member 11b (osteoprotegerin))
- Tyrp1 (tyrosinase-related protein 1)
- Vangl2 (VANGL planar cell polarity 2)
- Zeb1 (zinc finger E-box binding homeobox 1)
